De novo pyrimidine ribonucleotides biosythesis
Rattus norvegicus, PANTHER Pathway, Enrichment Map gene sets

Identifier: P02740
Note: members projected from human orthologs

Genes (10):
Nme3 Dhodh Nme2 Dscaml1 Ctps1 Cad Nme1 Cps1 Nme4 Ctps2
